Organism: Mus musculus
Source: UniBind robust binding sites
Method: ChIP-seq peaks with a well-placed motif match, within 1000 bases of a transcription start site; from most of the collection's experiments

Genes with a site, most supported first (24):
- Gm28095
- Gm37954
- ENSMUSG00000085361
- Gm15867 (predicted gene 15867)
- ENSMUSG00000098349
- Pde4d (phosphodiesterase 4D, cAMP specific)
- Kif21a (kinesin family member 21A)
- Fgd4 (FYVE, RhoGEF and PH domain containing 4)
- Lpp (LIM domain containing preferred translocation partner in lipoma)
- Ltbp1 (latent transforming growth factor beta binding protein 1)
- Tcf4 (transcription factor 4)
- Cp (ceruloplasmin)
- Ptpn22 (protein tyrosine phosphatase, non-receptor type 22 (lymphoid))
- Ccn1 (cellular communication network factor 1)
- ENSMUSG00000085020
- Gm11216
- ENSMUSG00000088367
- Acot7 (acyl-CoA thioesterase 7)
- Gm44190
- Gm5886 (predicted gene 5886)
- Sox6 (SRY (sex determining region Y)-box 6)
- Gm45830
- Gm10701 (predicted gene 10701)
- Gm28087

Transcription factor: Sox15 (SRY (sex determining region Y)-box 15)
